Organism: Homo sapiens
Source: Enrichr library DisGeNET
Set type: genes associated with a disease
Resource: https://www.disgenet.org

Genes (20):
ALK, BCL2, CCR4, GLI1, GZMB, IL17C, IL21, IL21R, IL22, ITK, MDM2, MYC, NPM1, NUP214, SHH, SYK, TMOD1, TP53, TRAF1, TRBV20OR9-2

Set: Anaplastic large cell lymphoma, ALK negative
